familial hyperinsulinemic hypoglycemia 2
Xenopus laevis, Alliance of Genome Resources disease annotations

A hyperinsulinemic hypoglycemia characterized by autosomal recessive inheritance of severe hyperinsulinemic hypoglycemia that is resistant to diazoxide treatment that has material basis in mutation in the KCNJ11 gene on chromosome 11p15.1.

Identifier: DOID:0070218
Synonyms: autosomal recessive hyperinsulinemic hypoglycemia due to Kir6.2 deficiency; HHF2
Parent terms: is a autosomal dominant disease; is a autosomal recessive disease; is a hyperinsulinemic hypoglycemia
Evidence codes: IEA electronic annotation

Associated genes (2):
- kcnj11.L (potassium inwardly rectifying channel subfamily J member 11 L homeolog): implicated via orthology, IEA based on KCNJ11 (Hsa)
- kcnj11.S (potassium inwardly rectifying channel subfamily J member 11 S homeolog): implicated via orthology, IEA based on KCNJ11 (Hsa)
